Curated Gene Ontology annotations of one organism
Evidence codes: ISS sequence or structural similarity

extracellular region (cellular component, GO:0005576)
- WNT-3A (Protein Wnt-3a): located in, ISS
- WNT-1 (Protein Wnt-1): located in, ISS

canonical Wnt signaling pathway (biological process, GO:0060070)
- WNT-3A: involved in, ISS

Organism: Pituophis melanoleucus
